Organism: Homo sapiens
Source: miEAA, miRTarBase mature

microRNAs (1):
hsa-miR-26b-5p

microRNA set: POLR2G
